pax6
Homo sapiens, Harmonizome dataset GeneRIF Biological Term Annotations

paired box 6. This gene encodes paired box gene 6, one of many human homologs of the Drosophila melanogaster gene prd. In addition to the hallmark feature of this gene family, a conserved paired box domain, the encoded protein also contains a homeo box domain. Both domains are known to bind DNA and function as regulators of gene transcription. This gene is expressed in the developing nervous system, and in developing eyes. Mutations in this gene are known to cause ocular disorders such as aniridia and Peter's anomaly. Alternatively spliced transcript variants encoding multiple isoforms have been observed for this gene. [provided by RefSeq, May 2012] (NCBI Entrez Gene Database, 5080)

Set type: biological term
Association: gene-biological term associations from literature-supported statements describing functions of genes
Measurement: association by literature curation

Genes (64):
- OTX2 (orthodenticle homeobox 2)
- FABP7 (fatty acid binding protein 7)
- TNFSF11 (TNF superfamily member 11)
- RASSF1 (Ras association domain family member 1)
- RCN1 (reticulocalbin 1)
- CRYGC (crystallin gamma C)
- MIR365B (microRNA 365b)
- MYOC (myocilin)
- OLFM3 (olfactomedin 3)
- BRCA2 (BRCA2 DNA repair associated)
- BMP1 (bone morphogenetic protein 1)
- CCND2 (cyclin D2)
- DYNLL1 (dynein light chain LC8-type 1)
- FOXE3 (forkhead box E3)
- GLI1 (GLI family zinc finger 1)
- CDH13 (cadherin 13)
- HOXB1 (homeobox B1)
- PAX5 (paired box 5)
- PTCH1 (patched 1)
- SOX2 (SRY-box transcription factor 2)
- PRRG4 (proline rich and Gla domain 4)
- MAF (MAF bZIP transcription factor)
- JUP (junction plakoglobin)
- ADAM10 (ADAM metallopeptidase domain 10)
- CRYAA (crystallin alpha A)
- ACP5 (acid phosphatase 5, tartrate resistant)
- MIR223 (microRNA 223)
- PAX6 (paired box 6)
- LUM (lumican)
- PBX1 (PBX homeobox 1)
- GCG (glucagon)
- MIR140 (microRNA 140)
- TRIM11 (tripartite motif containing 11)
- POU5F1 (POU class 5 homeobox 1)
- AR (androgen receptor)
- SOX3 (SRY-box transcription factor 3)
- MET (MET proto-oncogene, receptor tyrosine kinase)
- DIAPH1 (diaphanous related formin 1)
- EMX2 (empty spiracles homeobox 2)
- GJA8 (gap junction protein alpha 8)
- EGF (epidermal growth factor)
- SHH (sonic hedgehog signaling molecule)
- ENG (endoglin)
- PIK3CA (phosphatidylinositol-4,5-bisphosphate 3-kinase catalytic subunit alpha)
- MIR10B (microRNA 10b)
- CYP1B1 (cytochrome P450 family 1 subfamily B member 1)
- MSH6 (mutS homolog 6)
- POU2F1 (POU class 2 homeobox 1)
- MEIS2 (Meis homeobox 2)
- GIP (gastric inhibitory polypeptide)
- TMEFF2 (transmembrane protein with EGF like and two follistatin like domains 2)
- NANOG (Nanog homeobox)
- SIX3 (SIX homeobox 3)
- HIPK2 (homeodomain interacting protein kinase 2)
- MIR96 (microRNA 96)
- PDX1 (pancreatic and duodenal homeobox 1)
- MIR135B (microRNA 135b)
- WT1 (WT1 transcription factor)
- CTCF (CCCTC-binding factor)
- MIR7-1 (microRNA 7-1)
- PCSK1 (proprotein convertase subtilisin/kexin type 1)
- TGFB1 (transforming growth factor beta 1)
- TFCP2 (transcription factor CP2)
- TCF20 (transcription factor 20)
